GO term: UDP phosphatase activity
Species: Drosophila melanogaster
Database: Gene Ontology annotations
Description: Catalysis of the reaction: UDP + H2O = UMP + phosphate.
Identifier: GO:0045134
Synonyms: UDP phosphohydrolase activity; uridine-diphosphatase activity
Parent terms: is a nucleoside diphosphate phosphatase activity
Aspect: molecular function
Evidence codes: IBA biological aspect of ancestor; IDA direct assay; IEA electronic annotation

Genes annotated directly (2):
- CG5276 (uncharacterized protein): enables, IBA
- NTPase (NTPase): enables, IDA PMID:19467631; IBA; IEA
